Polymeric Cytoskeletal Fiber (GO:0099513)
Homo sapiens, Enrichr library GO Cellular Component 2026

Set type: genes annotated to a Gene Ontology cellular component
Resource: http://www.geneontology.org/

Genes (298):
ABI2, ACKR2, ACTA1, ACTB, ACTBL2, ACTC1, ACTG1, ACTL8, ACTN1, ACTN2, ACTN3, AFAP1, AIF1, AIF1L, AKNA, AKNAD1, AMOT, ANXA1, APC, APC2, ARHGAP6, ARHGEF2, AVIL, BAG2, BBLN,
BCL2L11, BEX4, BFSP1, BFSP2, CAMSAP1, CASP1, CCDC66, CCT2, CCT3, CCT4, CCT5, CCT6A, CCT7, CCT8, CDK2AP2, CDK5, CDK5RAP2, CDK5RAP3, CENPE, CEP57, CFAP100, CIMAP1A, CLASP2, CLIP1, CNP,
COBL, CORO1A, CORO1B, CORO1C, CORO2A, CORO2B, CORO6, CORO7, COTL1, CRHBP, CTTN, DCDC2, DCDC2B, DCDC2C, DCTN1, DES, DIAPH1, DIAPH2, DIAPH3, DLG1, DMTN, DNAJA3, DNM1, DNM1L, DNM2,
DNM3, DPP9, DPYSL2, DRC4, DSP, DST, DYNC1H1, DYNC1I2, DYNC1LI1, DYNC2H1, DYRK1A, EML1, EML4, EPPK1, EVPL, EZR, FGF13, FHDC1, FLACC1, FSD1, GAS2, GAS2L1, GAS2L2, GFAP, GJB6,
HCK, HDAC6, HLA-DRB1, INA, INF2, IQGAP1, IQGAP2, KATNAL1, KATNAL2, KATNB1, KCNAB2, KIF11, KIF12, KIF13A, KIF13B, KIF14, KIF15, KIF16B, KIF17, KIF19, KIF1A, KIF1B, KIF1C, KIF20A, KIF20B,
KIF21A, KIF21B, KIF22, KIF23, KIF24, KIF25, KIF27, KIF2A, KIF2B, KIF2C, KIF3A, KIF3B, KIF3C, KIF5A, KIF5B, KIF5C, KIF6, KIF7, KIF9, KIFC1, KIFC2, KRT10, KRT14, KRT15, KRT16,
KRT18, KRT19, KRT2, KRT20, KRT3, KRT31, KRT4, KRT5, KRT6C, KRT7, KRT75, KRT76, KRT8, KRT80, LCP1, LIMA1, LMNA, LMOD1, LMOD2, LRPPRC, LRRC49, LUZP1, MACF1, MAP1A, MAP1B,
MAP1S, MAP2K2, MAP3K11, MAP4, MAP6, MAP6D1, MAP7D2, MAPRE1, MAPT, MARK2, MARK4, MATCAP1, MEFV, MICAL1, MID1, MID2, MISP, MTA1, MTCL2, MX1, MX2, MYO1B, MYO5A, MYO6, MYO9A,
MYO9B, NAV3, NCKIPSD, NDRG1, NEFL, NEFM, NES, NICN1, NIN, ODF1, OPA1, PAK1, PALLD, PAWR, PKP1, PKP2, PLEC, PLS1, PLS3, PNN, POF1B, POLB, POTEE, POTEF, POTEI,
POTEJ, PPL, PRPH, PYCARD, RAC1, RAC2, RADIL, RCSD1, RHOQ, RTN2, SARM1, SEPTIN9, SHROOM4, SHTN1, SIRT2, SLC1A4, SPEF1, SPTBN4, SYBU, SYNJ1, SYNM, TBCC, TBCD, TBCE, TCP1,
TCP11L1, TEK, TLK2, TMEM232, TMOD1, TOGARAM1, TPGS1, TPGS2, TPM1, TPM2, TPM3, TPM4, TPPP, TPPP2, TPPP3, TRIM54, TRIM55, TRIM63, TSC1, TTLL1, TUBA1A, TUBA1B, TUBA1C, TUBA3C, TUBA3D,
TUBA3E, TUBA4A, TUBA8, TUBAL3, TUBB, TUBB1, TUBB2A, TUBB2B, TUBB3, TUBB4A, TUBB4B, TUBB6, TUBB8, TUBB8B, TUBD1, TUBE1, TUBG2, TWF1, TWF2, VIM, WAS, WDR47, WIPF1
